microRNA set: Cd164
Species: Mus musculus
Database: miEAA, NPInter precursor

microRNAs (3):
- mmu-mir-150
- mmu-mir-27a
- mmu-mir-27b
